# negative regulation of mitotic cytokinesis

Organism: Nakaseomyces glabratus CBS 138
Source: Gene Ontology annotations
Aspect: biological process
Evidence codes: IEA electronic annotation

Any process that stops, prevents or reduces the frequency, rate or extent of mitotic cytokinesis.

Genes annotated directly (1):
- SLT2 (mitogen-activated serine/threonine-protein kinase SLT2): acts upstream of or within, IEA

Further genes annotated to more specific terms (2):
CAGL0M10153g CAGL0H07535g

Identifier: GO:1902413
Synonyms: down regulation of cytokinesis after mitosis; down regulation of mitotic cytokinesis; down-regulation of cytokinesis after mitosis; down-regulation of mitotic cytokinesis; downregulation of cytokinesis after mitosis; downregulation of mitotic cytokinesis
Parent terms: is a negative regulation of cytokinesis; is a regulation of mitotic cytokinesis
Regulates: negatively regulates mitotic cytokinesis
Child terms with annotated genes: negative regulation of mitotic cytokinetic process (2)
